# MS-1

Organism: Homo sapiens
Source: Harmonizome dataset Sanger Dependency Map Cancer Cell Line Proteomics
Set type: cell line
Association: gene-cell line associations by differential expression of genes across cell lines
Measurement: protein expression by mass spectrometry

cell line derived from Small Cell Lung Carcinoma Tumour (Cell Model Passports, SIDM00245)

Higher abundance (96):
ACTL8, ADAMTS2, AFG3L2, AK6, AKAP1, AMPD2, APOO, ASPSCR1, ASS1, ATAD3A, BLMH, BUB3, C9orf40, CHAF1B, CISD1, CKB, CLPX, CLUH, CMSS1, COA7, COIL, COQ9, DCUN1D5, DESI1, DHX33,
DNAJC11, DNM3, EIF2B3, ELAVL2, ERI3, FXR2, GAMT, GCLM, GDI1, GIT1, GOT1, GPSM1, GRPEL2, HMGN3-AS1, HPDL, HSD17B10, IRS2, ITPA, KAT7, KHK, KIF16B, KIF4A, KNSTRN, KPNA6, KPNB1,
LOC100653005, LRRC47, MESTP1, MYL6B, NDUFAF4, NECTIN3, NFIA, NFIX, NLE1, PFKM, PGK2, PITHD1, PPP1CC, PPP2R1B, PQBP1, PRMT5, PRPF38A, RAC3, RCCD1, REPIN1, RRM1, SARM1, SKI, SLC25A19, SLC25A22,
SNCB, SORD, SRRT, SRSF11, SSRP1, STXBP1, SUPT16H, SUPT6H, TIMM44, TNPO1, TRIM72, TRMT1, TTLL12, TXLNA, UBE2T, UBTF, USP13, VARS2, VTN, WDR77, XYLT2

Lower abundance (98):
- TRIM44 (TRIM family member 44)
- PLEKHF1 (pleckstrin homology and FYVE domain containing 1)
- ADAM17 (ADAM metallopeptidase domain 17)
- AMFR (autocrine motility factor receptor)
- AP2A1 (adaptor related protein complex 2 subunit alpha 1)
- FAH (fumarylacetoacetate hydrolase)
- MGLL (monoglyceride lipase)
- LARS2 (leucyl-tRNA synthetase 2, mitochondrial)
- SETDB1 (SET domain bifurcated histone lysine methyltransferase 1)
- STX8 (syntaxin 8)
- FRA1D (fragile site, aphidicolin type, common, fra(1)(p22))
- CSPG4 (chondroitin sulfate proteoglycan 4)
- EDN3 (endothelin 3)
- LOC105371966
- USP28 (ubiquitin specific peptidase 28)
- PLSCR3 (phospholipid scramblase 3)
- RAB5B (RAB5B, member RAS oncogene family)
- SIRT5 (sirtuin 5)
- SEL1L (SEL1L adaptor subunit of SYVN1 ubiquitin ligase)
- SCEL (sciellin)
- RASIP1 (Ras interacting protein 1)
- C1orf116 (chromosome 1 open reading frame 116)
- TRADD (TNFRSF1A associated via death domain)
- HMGN4 (high mobility group nucleosomal binding domain 4)
- CDK17 (cyclin dependent kinase 17)
- ATF7IP (activating transcription factor 7 interacting protein)
- TAF7 (TATA-box binding protein associated factor 7)
- NFIC (nuclear factor I C)
- SPRYD7 (SPRY domain containing 7)
- RBM4B (RNA binding motif protein 4B)
- HNRNPUL1 (heterogeneous nuclear ribonucleoprotein U like 1)
- ATP2C1 (ATPase secretory pathway Ca2+ transporting 1)
- PARP2 (poly(ADP-ribose) polymerase 2)
- SLC6A16 (solute carrier family 6 member 16)
- ACTR6 (actin related protein 6)
- GOLGB1 (golgin B1)
- NLRP1 (NLR family pyrin domain containing 1)
- RCHY1 (ring finger and CHY zinc finger domain containing 1)
- CDS2 (CDP-diacylglycerol synthase 2)
- PKMYT1 (protein kinase, membrane associated tyrosine/threonine 1)
- IKZF3 (IKAROS family zinc finger 3)
- MED27 (mediator complex subunit 27)
- MTRF1 (mitochondrial translation release factor 1)
- MGAT1 (alpha-1,3-mannosyl-glycoprotein 2-beta-N-acetylglucosaminyltransferase)
- HPCAL1 (hippocalcin like 1)
- HMG20B (high mobility group 20B)
- SPTB (spectrin beta, erythrocytic)
- PTPRK (protein tyrosine phosphatase receptor type K)
- UIMC1 (ubiquitin interaction motif containing 1)
- LASP1 (LIM and SH3 protein 1)
- RSBN1L (round spermatid basic protein 1 like)
- FNDC3B (fibronectin type III domain containing 3B)
- CANT1 (calcium activated nucleotidase 1)
- UNC119B (unc-119 lipid binding chaperone B)
- SLC39A14 (solute carrier family 39 member 14)
- SRCAP (Snf2 related CREBBP activator protein)
- RABAC1 (Rab acceptor 1)
- COG1 (component of oligomeric golgi complex 1)
- PRKCA (protein kinase C alpha)
- ATP4A (ATPase H+/K+ transporting subunit alpha)
- EPN1 (epsin 1)
- SLC39A11 (solute carrier family 39 member 11)
- SS18L2 (SS18 like 2)
- BNC1 (basonuclin zinc finger protein 1)
- TAF12 (TATA-box binding protein associated factor 12)
- NMT2 (N-myristoyltransferase 2)
- ACSS1 (acyl-CoA synthetase short chain family member 1)
- DOCK9 (dedicator of cytokinesis 9)
- CTNNAL1 (catenin alpha like 1)
- SWAP70 (switching B cell complex subunit SWAP70)
- TMEM179B (transmembrane protein 179B)
- RBM15B (RNA binding motif protein 15B)
- GID8 (GID complex subunit 8 homolog)
- RBFOX2 (RNA binding fox-1 homolog 2)
- ITPR3 (inositol 1,4,5-trisphosphate receptor type 3)
- LENG1 (leukocyte receptor cluster member 1)
- MCFD2 (multiple coagulation factor deficiency 2, ER cargo receptor complex subunit)
- ABCC5 (ATP binding cassette subfamily C member 5)
- AHSG (alpha 2-HS glycoprotein)
- GCC2 (GRIP and coiled-coil domain containing 2)
- SCUBE1 (signal peptide, CUB domain and EGF like domain containing 1)
- PXK (PX domain containing serine/threonine kinase like)
- ZDHHC5 (zDHHC palmitoyltransferase 5)
- CXCR4 (C-X-C motif chemokine receptor 4)
- MGAT4B (alpha-1,3-mannosyl-glycoprotein 4-beta-N-acetylglucosaminyltransferase B)
- LAMP2 (lysosome associated membrane protein 2)
- DDX19A (DEAD-box helicase 19A)
- EEPD1 (endonuclease/exonuclease/phosphatase family domain containing 1)
- RAI1 (retinoic acid induced 1)
- ACAP1 (ArfGAP with coiled-coil, ankyrin repeat and PH domains 1)
- PAH (phenylalanine hydroxylase)
- SPTLC1 (serine palmitoyltransferase long chain base subunit 1)
- ACSL5 (acyl-CoA synthetase long chain family member 5)
- GLUL (glutamate-ammonia ligase)
- SERF2 (small EDRK-rich factor 2)
- DSG2 (desmoglein 2)
- ISOC2 (isochorismatase domain containing 2)
- CASP2 (caspase 2)

Link: https://cellmodelpassports.sanger.ac.uk/passports/SIDM00245
